Organism: Homo sapiens
Source: Orphanet rare diseases and associated genes

Associated genes (1):
- PTDSS1 (phosphatidylserine synthase 1): disease-causing germline mutation(s) (gain of function), PMID:24241535

Disease: Lenz-Majewski hyperostotic dysplasia
A rare primary bone dysplasia characterized by growth delay, generalized and progressive craniotubular hyperostosis, intellectual disability, distinct craniofacial appearance, dental anomalies, loose skin, and distal-limb anomalies.
Identifier: ORPHA:2658
Parent terms: is a Primary bone dysplasia with increased bone density; is a Multiple congenital anomalies/dysmorphic syndrome-intellectual disability; is a Genetic multiple congenital anomalies/dysmorphic syndrome-intellectual disability
